Gene list: fenofibrate CTD 00006620
Species: Homo sapiens
Database: Enrichr library DSigDB
Set type: genes related to a drug: targets, kinase assay hits, perturbation signatures and literature links
Resource: http://tanlab.ucdenver.edu/DSigDB/DSigDBv1.0/

Genes (90):
NR4A1, ABCA1, SMAD3, PON1, ALB, PCSK9, ALOX12, MMP9, SERPINE1, CPT1A, F7, CCL5, CCND1, CASP3, FADS1, CPT2, NR1H3, SELE, ABCB4, ABCB11, CYP3A4, NR1H2, NR1I2, CYP2C8, COL1A1,
CDK1, CYP2C19, CD40LG, AR, ACOX1, APOA1, CX3CL1, AKR1B10, ICAM1, PLIN2, CYP7A1, NFKB1, CAV1, TNF, UGT2B4, FASN, JUN, APP, ELOVL6, LPL, CRP, BCL2, NR1H4, ESR1, F2,
PPARA, TGFB1, MAT2A, CYP3A7, CCL2, CYP2C9, RELA, CYP19A1, SCD, FABP4, BCL2A1, PCK2, SCARB1, NR0B2, BCL2L1, BIRC3, UGT1A3, THRSP, SEMA6B, CFL1, PPARG, FGF21, NOS3, PSEN1, APOB,
GSTP1, ABCB1, SMAD4, VCAM1, CYP1A2, NR1I3, TP53, IL6, CD40, PLA2G7, PRKAA1, KCNH2, NFKBIA, ADIPOQ, PPARD
